Encephalitis, St. Louis
Homo sapiens, Enrichr library DisGeNET

Set type: genes associated with a disease
Resource: https://www.disgenet.org

Genes (123):
- ADM (adrenomedullin)
- AICDA (activation induced cytidine deaminase)
- ARID3A (AT-rich interaction domain 3A)
- ATG5 (autophagy related 5)
- ATN1 (atrophin 1)
- BMPR2 (bone morphogenetic protein receptor type 2)
- BTG3 (BTG anti-proliferation factor 3)
- C3 (complement C3)
- CALR (calreticulin)
- CAMK4 (calcium/calmodulin dependent protein kinase IV)
- CAMP (cathelicidin antimicrobial peptide)
- CCL2 (C-C motif chemokine ligand 2)
- CCR5 (C-C motif chemokine receptor 5)
- CD14 (CD14 molecule)
- CD180 (CD180 molecule)
- CD247 (CD247 molecule)
- CD28 (CD28 molecule)
- CD33 (CD33 molecule)
- CD36 (CD36 molecule (CD36 blood group))
- CD40LG (CD40 ligand)
- CD48 (CD48 molecule)
- CD70 (CD70 molecule)
- CDR3 (Cerebellar degeneration-related autoantigen-3)
- CFH (complement factor H)
- CR1 (complement C3b/C4b receptor 1 (Knops blood group))
- CRP (C-reactive protein)
- CTLA4 (cytotoxic T-lymphocyte associated protein 4)
- CXCL10 (C-X-C motif chemokine ligand 10)
- CXCL8 (C-X-C motif chemokine ligand 8)
- CXCR4 (C-X-C motif chemokine receptor 4)
- DNASE1 (deoxyribonuclease 1)
- DOCK11 (dedicator of cytokinesis 11)
- ELK1 (ETS transcription factor ELK1)
- EPHB2 (EPH receptor B2)
- ETS1 (ETS proto-oncogene 1, transcription factor)
- FAS (Fas cell surface death receptor)
- FCGR2B (Fc gamma receptor IIb)
- FCGR2C (Fc gamma receptor IIc (gene/pseudogene))
- FEN1 (flap structure-specific endonuclease 1)
- FN1 (fibronectin 1)
- FPR1 (formyl peptide receptor 1)
- GABRP (gamma-aminobutyric acid type A receptor subunit pi)
- GAL (galanin and GMAP prepropeptide)
- GLS (glutaminase)
- GORASP1 (golgi reassembly stacking protein 1)
- GZMB (granzyme B)
- HLA-C (major histocompatibility complex, class I, C)
- HLA-DQB1 (major histocompatibility complex, class II, DQ beta 1)
- HLA-DRB1 (major histocompatibility complex, class II, DR beta 1)
- HLA-G (major histocompatibility complex, class I, G)
- HMGB1 (high mobility group box 1)
- HPD (4-hydroxyphenylpyruvate dioxygenase)
- HRAS (HRas proto-oncogene, GTPase)
- HRES1 (HTLV-1 related endogenous sequence (pseudogene))
- HSP90AA1 (heat shock protein 90 alpha family class A member 1)
- HSP90AB1 (heat shock protein 90 alpha family class B member 1)
- HSPA4 (heat shock protein family A (Hsp70) member 4)
- ICOS (inducible T cell costimulator)
- IFIH1 (interferon induced with helicase C domain 1)
- IFNG (interferon gamma)
- IKBKE (inhibitor of nuclear factor kappa B kinase subunit epsilon)
- IL10 (interleukin 10)
- IL12B (interleukin 12B)
- IL17A (interleukin 17A)
- IL17F (interleukin 17F)
- IL18 (interleukin 18)
- IL1B (interleukin 1 beta)
- IL2 (interleukin 2)
- IL2RA (interleukin 2 receptor subunit alpha)
- IL6 (interleukin 6)
- IRF5 (interferon regulatory factor 5)
- IRF7 (interferon regulatory factor 7)
- IRF9 (interferon regulatory factor 9)
- ISG20 (interferon stimulated exonuclease gene 20)
- KCNH4 (potassium voltage-gated channel subfamily H member 4)
- KCNH8 (potassium voltage-gated channel subfamily H member 8)
- KIR2DL5A (killer cell immunoglobulin like receptor, two Ig domains and long cytoplasmic tail 5A)
- KIR2DL5B (killer cell immunoglobulin like receptor, two Ig domains and long cytoplasmic tail 5B)
- KRT20 (keratin 20)
- LAIR1 (leukocyte associated immunoglobulin like receptor 1)
- LGALS1 (galectin 1)
- LSM2 (LSM2 homolog, U6 small nuclear RNA and mRNA degradation associated)
- MAPK1 (mitogen-activated protein kinase 1)
- MERTK (MER proto-oncogene, tyrosine kinase)
- MIR146A (microRNA 146a)
- MIR302D (microRNA 302d)
- MIR326 (microRNA 326)
- MS4A1 (membrane spanning 4-domains A1)
- NCR2 (natural cytotoxicity triggering receptor 2)
- NFIL3 (nuclear factor, interleukin 3 regulated)
- NOD2 (nucleotide binding oligomerization domain containing 2)
- PPARG (peroxisome proliferator activated receptor gamma)
- PRL (prolactin)
- PTPN22 (protein tyrosine phosphatase non-receptor type 22)
- RAB4A (RAB4A, member RAS oncogene family)
- RASA1 (RAS p21 protein activator 1)
- RBM45 (RNA binding motif protein 45)
- RELA (RELA proto-oncogene, NF-kB subunit)
- RFX1 (regulatory factor X1)
- RNPC3 (RNA binding region (RNP1, RRM) containing 3)
- RO60 (Ro60, Y RNA binding protein)
- SGSM3 (small G protein signaling modulator 3)
- SLAMF6 (SLAM family member 6)
- SMN1 (survival of motor neuron 1, telomeric)
- SMN2 (survival of motor neuron 2, centromeric)
- SNRPN (small nuclear ribonucleoprotein polypeptide N)
- SNURF (SNRPN upstream open reading frame)
- SS18L1 (SS18L1 subunit of BAF chromatin remodeling complex)
- STAT1 (signal transducer and activator of transcription 1)
- STAT3 (signal transducer and activator of transcription 3)
- STMN1 (stathmin 1)
- SYT1 (synaptotagmin 1)
- TAP2 (transporter 2, ATP binding cassette subfamily B member)
- TLR2 (toll like receptor 2)
- TLR9 (toll like receptor 9)
- TNF (tumor necrosis factor)
- TNFRSF13C (TNF receptor superfamily member 13C)
- TNFRSF17 (TNF receptor superfamily member 17)
- TNFSF13B (TNF superfamily member 13b)
- TRBV20OR9-2 (T cell receptor beta variable 20/OR9-2 (non-functional))
- TRIM21 (tripartite motif containing 21)
- TYK2 (tyrosine kinase 2)
- WNK1 (WNK lysine deficient protein kinase 1)
